Organism: Rattus norvegicus
Source: miEAA, miRWalk Organs mature

microRNAs (2):
- rno-miR-206-3p
- rno-miR-9a-5p

microRNA set: Oligodendroglia
